Gene set: vasomotor
Species: Homo sapiens
Database: Harmonizome dataset GeneRIF Biological Term Annotations
Set type: biological term
Association: gene-biological term associations from literature-supported statements describing functions of genes
Measurement: association by literature curation

Genes (21):
GCLM, TNF, PTGDS, NOS3, MPO, IGF1, FTO, BDKRB1, TAC1, ACE, CYP19A1, EDN1, UCP2, ADIPOQ, ILK, ADORA2B, MMP2, PON1, CALCA, VIP, APP
